Organism: Arabidopsis thaliana
Source: Plant Cistrome DAP-seq (O'Malley et al. 2016)
Assay: DAP-seq on PCR-amplified, unmethylated leaf genomic DNA
Peaks: 2680
Target rule: peak summit from 1,000 bp upstream to 200 bp downstream of the gene start

Genes with a peak near their start (962):
ABCA5, ABCB16, ABCG2, ABCG25, ABCG6, ACR7, ACX4, AGAL1, AGC2-1, AGD6, AGP10, AGP23, AHA10, AKR4C8, ALATS, ALDH3I1, AMT2, ANK1, AP3, APC1, APD1, APD3, APTX, ARF11, ARF18,
ARF2, ARF9, AT1G01225, AT1G01310, AT1G01350, AT1G01830, AT1G01840, AT1G02660, AT1G02670, AT1G02960, AT1G02965, AT1G03070, AT1G03106, AT1G03520, AT1G04425, AT1G04590, AT1G04680, AT1G05150, AT1G05290, AT1G05340, AT1G05370, AT1G05450, AT1G05660, AT1G05770, AT1G05780,
AT1G05790, AT1G05835, AT1G06510, AT1G06515, AT1G06630, AT1G07190, AT1G07820, AT1G07830, AT1G07860, AT1G11380, AT1G11990, AT1G12030, AT1G12080, AT1G12730, AT1G13000, AT1G13010, AT1G13530, AT1G13820, AT1G13910, AT1G14260, AT1G15060, AT1G15450, AT1G15670, AT1G17270, AT1G18270,
AT1G18280, AT1G18680, AT1G18760, AT1G18940, AT1G19040, AT1G19960, AT1G20270, AT1G20280, AT1G20380, AT1G20540, AT1G21070, AT1G21920, AT1G21928, AT1G21930, AT1G21940, AT1G21950, AT1G22067, AT1G22960, AT1G23710, AT1G24000, AT1G24330, AT1G24440, AT1G25460, AT1G29980, AT1G30630,
AT1G30640, AT1G30800, AT1G32220, AT1G32225, AT1G32260, AT1G32600, AT1G32730, AT1G33330, AT1G33590, AT1G34500, AT1G34580, AT1G34750, AT1G35510, AT1G36920, AT1G36970, AT1G36980, AT1G42430, AT1G43770, AT1G44010, AT1G44160, AT1G45231, AT1G49560, AT1G49700, AT1G49790, AT1G49840,
AT1G49850, AT1G50220, AT1G51055, AT1G51310, AT1G52100, AT1G52325, AT1G52770, AT1G52860, AT1G52870, AT1G52930, AT1G54020, AT1G55050, AT1G56310, AT1G56460, AT1G56610, AT1G57620, AT1G59535, AT1G60070, AT1G60380, AT1G61200, AT1G62420, AT1G62780, AT1G62790, AT1G64050, AT1G64470,
AT1G64628, AT1G65080, AT1G65110, AT1G66080, AT1G66090, AT1G66130, AT1G66250, AT1G66290, AT1G66300, AT1G66310, AT1G66320, AT1G66630, AT1G66640, AT1G67238, AT1G67420, AT1G67920, AT1G69800, AT1G69900, AT1G70209, AT1G70640, AT1G70949, AT1G70950, AT1G71840, AT1G72530, AT1G73050,
AT1G73970, AT1G74510, AT1G74620, AT1G74630, AT1G74770, AT1G74780, AT1G74860, AT1G75000, AT1G75360, AT1G75990, AT1G76000, AT1G76600, AT1G76670, AT1G76720, AT1G76910, AT1G77280, AT1G77600, AT1G78040, AT1G78470, AT1G78480, AT1G78865, AT1G78915, AT1G78930, AT1G78990, AT2G01010,
AT2G01023, AT2G01275, AT2G01300, AT2G01310, AT2G01580, AT2G01680, AT2G02060, AT2G03250, AT2G04860, AT2G05420, AT2G05752, AT2G05755, AT2G07360, AT2G07362, AT2G09838, AT2G10950, AT2G13900, AT2G14045, AT2G14378, AT2G14710, AT2G14835, AT2G14846, AT2G14850, AT2G15560, AT2G15630,
AT2G16005, AT2G16586, AT2G17020, AT2G17030, AT2G17540, AT2G18330, AT2G18830, AT2G18840, AT2G18938, AT2G19320, AT2G20590, AT2G21500, AT2G21655, AT2G22610, AT2G22795, AT2G23040, AT2G24550, AT2G24970, AT2G26490, AT2G28600, AT2G28620, AT2G28625, AT2G28680, AT2G28870, AT2G32170,
AT2G33140, AT2G33550, AT2G35130, AT2G35605, AT2G35637, AT2G36560, AT2G37200, AT2G37585, AT2G37750, AT2G38240, AT2G38370, AT2G39300, AT2G39530, AT2G39865, AT2G39870, AT2G40070, AT2G40130, AT2G40420, AT2G40650, AT2G40660, AT2G41830, AT2G43210, AT2G43370, AT2G43770, AT2G44410,
AT2G44530, AT2G44995, AT2G45434, AT2G45620, AT2G45780, AT2G46170, AT2G46375, AT2G46490, AT2G47115, AT2G47640, AT2G47970, AT3G01210, AT3G02100, AT3G02120, AT3G02420, AT3G03150, AT3G03160, AT3G05835, AT3G06480, AT3G06590, AT3G07250, AT3G09620, AT3G09680, AT3G09690, AT3G10015,
AT3G10030, AT3G10180, AT3G11290, AT3G11740, AT3G11760, AT3G11950, AT3G11960, AT3G12290, AT3G12410, AT3G13410, AT3G13420, AT3G13510, AT3G13686, AT3G13940, AT3G14170, AT3G14430, AT3G14431, AT3G15200, AT3G15604, AT3G15830, AT3G15900, AT3G16310, AT3G16895, AT3G16900, AT3G17080,
AT3G19440, AT3G19540, AT3G22160, AT3G22410, AT3G22530, AT3G22560, AT3G22968, AT3G22970, AT3G23090, AT3G23320, AT3G23325, AT3G24230, AT3G24518, AT3G24670, AT3G24840, AT3G25880, AT3G26510, AT3G26580, AT3G26750, AT3G26910, AT3G27050, AT3G27540, AT3G28310, AT3G28660, AT3G29033,
AT3G29633, AT3G29636, AT3G29680, AT3G30390, AT3G31430, AT3G32036, AT3G41979, AT3G43710, AT3G44700, AT3G44710, AT3G45670, AT3G45850, AT3G45851, AT3G46610, AT3G46810, AT3G47030, AT3G47543, AT3G47550, AT3G48237, AT3G48240, AT3G48410, AT3G48420, AT3G48940, AT3G49370, AT3G49550,
AT3G49790, AT3G50370, AT3G51050, AT3G51230, AT3G51440, AT3G51660, AT3G52105, AT3G53070, AT3G54750, AT3G55070, AT3G57700, AT3G57770, AT3G57890, AT3G58630, AT3G59470, AT3G60490, AT3G61389, AT3G61390, AT3G61560, AT3G61670, AT3G61826, AT3G61827, AT3G61829, AT3G62000, AT3G62499,
AT3G62850, AT4G00700, AT4G00905, AT4G01230, AT4G01240, AT4G01328, AT4G01330, AT4G01810, AT4G01860, AT4G01865, AT4G01870, AT4G02010, AT4G02655, AT4G03470, AT4G03480, AT4G03940, AT4G04730, AT4G06701, AT4G09040, AT4G10010, AT4G10500, AT4G11040, AT4G11270, AT4G11655, AT4G11670,
AT4G11910, AT4G12220, AT4G12230, AT4G13450, AT4G13710, AT4G13790, AT4G14230, AT4G14240, AT4G15120, AT4G15470, AT4G16000, AT4G16200, AT4G16765, AT4G18540, AT4G18950, AT4G18975, AT4G19900, AT4G20080, AT4G21310, AT4G21770, AT4G21780, AT4G21903, AT4G22240, AT4G22592, AT4G23730,
AT4G23930, AT4G25835, AT4G26310, AT4G26370, AT4G26375, AT4G26810, AT4G27480, AT4G28430, AT4G28550, AT4G28670, AT4G28690, AT4G29310, AT4G29480, AT4G29490, AT4G29890, AT4G29950, AT4G30250, AT4G30940, AT4G31280, AT4G31510, AT4G32160, AT4G32640, AT4G33890, AT4G34840, AT4G35410,
AT4G35510, AT4G37710, AT4G37880, AT4G38010, AT4G38020, AT4G38070, AT4G38200, AT4G38820, AT4G39140, AT4G39170, AT5G01650, AT5G02615, AT5G02815, AT5G02850, AT5G03100, AT5G03460, AT5G03930, AT5G04045, AT5G04250, AT5G06700, AT5G06830, AT5G07322, AT5G10020, AT5G10580, AT5G10650,
AT5G11080, AT5G11600, AT5G11620, AT5G13100, AT5G13500, AT5G13610, AT5G14011, AT5G14730, AT5G15510, AT5G16220, AT5G16380, AT5G17070, AT5G18140, AT5G18210, AT5G18525, AT5G18540, AT5G19210, AT5G19257, AT5G19730, AT5G22050, AT5G22070, AT5G24240, AT5G24610, AT5G25080, AT5G25430,
AT5G25475, AT5G25510, AT5G25520, AT5G26262, AT5G26360, AT5G27510, AT5G28410, AT5G28660, AT5G34780, AT5G34829, AT5G35732, AT5G35735, AT5G36002, AT5G37130, AT5G37280, AT5G37290, AT5G37840, AT5G38250, AT5G38590, AT5G39090, AT5G39350, AT5G39430, AT5G39450, AT5G39960, AT5G40470,
AT5G41850, AT5G41860, AT5G43560, AT5G44565, AT5G44600, AT5G45560, AT5G45630, AT5G47090, AT5G47229, AT5G47440, AT5G48240, AT5G48655, AT5G51180, AT5G51220, AT5G51260, AT5G51840, AT5G51900, AT5G52150, AT5G53110, AT5G53144, AT5G54410, AT5G54420, AT5G54820, AT5G55040, AT5G55100,
AT5G55131, AT5G55505, AT5G55508, AT5G56070, AT5G56260, AT5G57565, AT5G57750, AT5G60990, AT5G61620, AT5G62550, AT5G64540, AT5G64541, AT5G64850, AT5G65100, AT5G65380, AT5G65440, AT5G65820, AT5G66650, AT5G66790, AT5G66820, AT5G67610, ATAN11, ATCHX8, ATDAD1, ATFP8,
ATP5, ATR2, ATRX, AtS40-3, ATSERAT3;1, ATSYP24, AUR2, BGAL11, BGAL17, BGLU1, BGLU17, BIO2, BRU6, BRX, BRXL1, BT2, BTI2, BTI3, BXL1, C4H, CAD5, CAM3, CAT3, CAT6, CCB3,
CCR3, CDC27a, CHX20, CINV1, CINV2, CIPK4, CLV1, CM3, CNGC10, CNGC16, CNX1, CNX5, COR314-TM2, COR413IM1, CRK26, CRK3, CRK31, CRK32, CRK37, CRR3, CRR41, CSD2, CSK, CSLA07, CSY3,
CXE18, CXE20, CYCA1;1, CYCA1;2, CYCA3;1, CYP718, CYP71B2, CYP81D7, CYP81K2, CYP86C2, CYP94B2, CYP97B3, DAW1, ddf2, DEG10, DEG8, DES-1-LIKE, DGS1, DRB2, DRIP1, DUF2, DWA3, EBF2, EDL2, EGY1,
EIF2, ELC, ELF5A-1, EMB1006, EMB2261, EMB2421, EMB2656, EMB3136, EMF2, ENDO5, ENGase85B, ENOC, ENODL1, ENODL14, ERF11, ERF13, ERL1, ERL2, ESP, ET2, ETFBETA, EXO70H1, EXO70H7, EXPA21, EXT6,
F3H, FAMT, FAR6, FBS3, FIP2, FLS5, FtsHi1, FXG1, FYD, G2484-1, GAS41, GAUT2, GAUT6, GLIP3, GLX1, GLYI4, GNL2, GPCR, GR, GRF10, GRF8, GSTU22, GTE2, GTE8, GUS3,
HA3, HAT22, HB-7, HD2C, HDG4, hemb2, HMA2, HMA3, HSFA9, HSFB3, HSP23.6-MITO, HTA10, HTA7, HTB2, HVA22G, ICK1, ICK5, iqd21, IQD22, JAZ5, JAZ6, KAT3, KCO2, KCS18, KING1,
KRP2, KRP6, KT2/3, LCR38, LCR59, LPA3, LPP2, LPPbeta, LQY1, LRX3, LSF1, LSH5, MAG2, MAP1B, MAPKKK21, MEE21, MEE31, MEE65, MIF1, MIPS1, MIR399b, MIR774a, MIR833a, MIR842, MIR853,
MIR859, MKK7, MLP-300B, MLP28, MORF9, MRL1, MYB3R-3, MYB3R-5, MYB6, MYB67, NAC003, NAC005, NAC020, NAC048, NAC089, NCED5, NFU4, NFU5, NIG, NIMIN-2, NIP4;2, NIT4, NOI, NOXY2, NPSN12,
NPY4, NRAMP5, NTL8, NUDT7, OEP80, OGG1, OPT3, OTP87, OTS2, PAP2, PAP24, PAPS3, PEI1, PEPR1, PFD6, PFI, PFK6, PGA4, PHS1, PHT4;1, PIN1, PIRL7, PLDGAMMA1, PLDP2, PMM,
PMP22, PNC1, POP1, PP2CA, PPa3, PPa4, PPCK2, PR-1-LIKE, PRP40A, PRR7, PSBTN, PTAC16, PTAC2, PUB24, PUX4, PWP2, PXY, PYD4, PyrD, RAC3, RALFL18, RALFL22, RBL, RBL1, RBL6,
RBR1, RDUF1, RDUF2, RFC3, RHD4, RHL2, RID3, RIN4, RKL1, RLP3, ROD1, ROF1, ROPGEF1, RPK1, RR19, RR24, RRP41L, RSR4, RTH, RTNLB3, SAP5, SAP7, SAUR21, SBP1, SCAMP4,
SCL13, SCL8, SCPL27, scpl33, SDC, SDG2, SDR3, SDR5, SERAT1;1, SHA, SHM1, SK32, SLT1, SNRK2.3, SNRK2.7, SON1, SPHK1, SPK1, SPL12, SQN, SRF3, SRFR1, SRS5, STE1, SUB1,
SUVH3, SWI3C, SYN2, TAR1, TBL22, TBL32, TBL7, TCP11, TCP9, TET2, TGA10, TH1, THO5, TIFY10B, TL29, TPPG, TPR1, TPR6, TPS8, TPX2, TRB1, TRFL8, TRM82, TRP1, TRX5,
TT5, TTL, TUB7, TUB8, TWD1, UBC35, UBQ10, UBQ14, UGT73B2, UGT75B2, UGT84A2, UGT84A4, UMAMIT28, UMAMIT42, UNE9, UXS3, VAMP711, VHP2;2, VIK, VIM1, VIP5, VP2, VSP2, WDR5b, WEE1,
WNK10, WRKY10, WRKY13, WRKY32, WRKY47, WVD2, XDH1, XEG113, XF1, XIA, XXT4, ZTL

Regulon: AT3G10030 binding targets
Family: Trihelix
Product: aspartate/glutamate/uridylate kinase family protein
GEO sample: GSM1925666
